# glucosaminyl-phosphatidylinositol O-acyltransferase activity

Organism: Drosophila melanogaster
Source: Gene Ontology annotations
Aspect: molecular function
Evidence codes: IBA biological aspect of ancestor; ISS sequence or structural similarity

Catalysis of the reaction: 6-(alpha-D-glucosaminyl)-1-(1,2-diacyl-sn-glycero-3-phospho)-1D-myo-inositol + fatty acyl-CoA = 2-acyl-6-(alpha-D-glucosaminyl)-1-(1,2-diacyl-sn-glycero-3-phospho)-1D-myo-inositol + CoA.

Genes annotated directly (2):
- PIG-Wb (Phosphatidylinositol glycan anchor biosynthesis class W b): enables, ISS; IBA
- PIG-Wa (Phosphatidylinositol glycan anchor biosynthesis class W a): enables, ISS; IBA

Identifier: GO:0032216
Synonyms: glucosaminyl-phosphotidylinositol O-acyltransferase activity
Parent terms: is a acyltransferase activity, transferring groups other than amino-acyl groups
